# ZNF274 (zinc finger protein 274)

Organism: Homo sapiens
Source: ChEA3, ReMap ChIP-seq library
Content: genes near the strongest ChIP-seq peaks of the factor, merged over experiments

Putative targets (1448):
SNORD116-7, SNORD116-8, SNORD116-6, SNORD116-5, SNORD116-9, SNORD116-10, SNORD116-4, SNORD116-11, SNORD116-3, SNORD116-12, SNORD116-2, SNORD116-13, SNORD116-14, SNORD116-1, SNORD116-15, SNORD116-16, SNORD116-17, SNORD116-18, SNORD116-19, SNORD116-20, SNORD116-21, SNORD116-22, ZNF274, SNORD109A, SNORD116-23,
ZNF891, ZNF10, SNORD116-24, ZNF329, ZNF555, ZFP69, ZNF544, ZSCAN18, SNORD116-25, ZNF140, ZNF577, ZNF649-AS1, SNORD116-26, ZNF510, ZNF84, ZFP69B, PWAR6, ZNF454, ZNF554, ZNF12, ZNF649, ZNF540, SNORD116-27, ZNF571-AS1, ZNF8,
ZNF501, ZNF300, LSM14B, PCDHB15, ZNF665, ZNF493, ZNF260, ZNF556, ZNF7, ZNF616, ZNF880, ZNF613, COMMD5, ZNF426, ZNF426-DT, MRPS5, RNU1-39P, ZFP2, ZNF391, ZNF550, SNORD116-28, ZNF470, ZNF283, ZNF57, LYPD5,
ZNF432, MIR4273, ZNF841, ZNF502, ZNF268, ZNF124, ZNF583, MT-ND2, MT-TM, MT-TQ, MT-TW, MT-TI, MT-TA, MT-TN, MT-TC, MT-TY, MT-CO1, MT-ND1, MT-TL1, MT-TS1, MT-TD, MT-CO2, MT-RNR2, MT-TK, MT-TV,
MT-ATP8, MT-ATP6, ZNF442, ZNF852, MT-CO3, ZNF136, MT-RNR1, MT-TG, MT-TF, ZFP28, MT-ND3, MT-TR, MT-ND4L, ZNF790, MT-ND4, ZIK1, ZNF350-AS1, ZNF345, ZNF625-ZNF20, ZNF625, ZNF763, ZNF416, ZNF177, MT-TH, MT-TS2,
MT-TL2, MT-ND5, SNORD116-29, RN7SL526P, ZNF564, ZNF491, ZNF557, ZNF350, ZNF582-DT, ZNF2, ZNF514, ZNF582, ZNF709, ZNF614, MIR1270, LINC00665, MT-ND6, MT-TE, MT-CYB, EXO5, OR1L4, ZNF433, ZNF20, ZNF878, MT-TT,
ZNF829, ZNF568, HMGN4, MT-TP, ZNF528-AS1, ZNF528, ZNF485, ZNF32-AS3, ZNF93, ZNF615, ZNF699, ZNF559, ZNF559-ZNF177, ZNF180, ZFP14, RNA5SP465, SNORD116-30, ZNF354A, ZNF436-AS1, ZNF441, ZNF596, ZNF573, ZNF436, ZNF600, RBAKDN,
ZNF433-AS1, ZNF572, RNU4ATAC12P, ZNF793, ZNF793-AS1, RNA5SP466, ZNF844, ZNF836, ZNF850, ZFP82, ZNF560, ZNF443, USF1, ZNF483, ZNF77, ZNF354C, C19orf18, ZNF287, ZSCAN30, ZNF548, ZNF695, ZNF529, ZNF184, CCDC150, MALAT1,
MBD3L3, ZNF382, ZNF569, ZNF252P-AS1, ZNF563, ZNF578, RNA5SP464, ZNF440, ZNF71, ZNF529-AS1, ZFP37, ZNF599, TRAPPC2B, ZNF547, ZNF570, GORASP2, ZNF135, ZNF571, SNORA65, ZNF791, ZNF718, USP29, VTRNA1-3, ZNF44, ZNF677,
LINC01535, ZNF445, ZNF558, ZNF781, ZFP30, MBD3L1, ZNF737, TSTD1, PCDHA1, ZNF738, RPL12, LRSAM1, HNRNPR, SMIM35, ZNF117, RNU6-50P, ERV3-1, ZNF701, PSMA7, ZNF549, ZNF397, ARF1, RNA5SP82, SS18L1, NIPSNAP2,
MRPS17, ZNF780B, ZNF630-AS1, CDT1, ZNF566, HCG11, ZNF669, ZNF727, ERVK3-1, RNA5SP467, ZNF700, SCYL1, C10orf55, ZNF728, ZNF716, LINC02897, ZNF354B, ZNF28, ZFP3, ZNF266, ZNF610, RNU6-471P, ZNF461, ZNF26, MIR6839,
ZNF253, PIEZO1, ZNF347, SIPA1L1, ZNF530, RNU5E-1, ZNF788P, RNU5E-4P, ZNF660, ZNF471, APRT, ZNF527, RBAK, KIAA1614-AS1, ZNF79, ZNF594, ZNF16, ZNF32-AS1, OR1L6, KIAA1143, KIF15, ZNF517, GRM6, VTRNA1-2, RNU7-193P,
PLAU, RNU6-502P, ZNF761, VN1R2, CHFR, ZNF605, TMPRSS4, MIR1200, ZNF724, MIR571, ZNF316, CBFA2T3, LINC01005, PCDHB14, ZNF479, ZNF490, ZNF195, ZNF32-AS2, ZNF101, ZNF630, ZKSCAN7, ZNF181, ZNF823, UBC, LINC02603,
TBC1D28, MIR5188, DYNC2I1, MBD3L2, ZNF670-ZNF695, ZNF670, ZNF546, ZFP1, RNU6-504P, SLC25A37, FNDC3A, ARHGAP30, ZNF197, ZNF506, GP1BB, ZNF14, SQLE, ZNF679, ZNF813, ZNF23, ZNF304, ZNF75A, ACRBP, EGR1, PCDHA2,
EXOSC9, TIGD7, FOSL1, SNORA73B, GNPAT, FSAF1, LINC01824, ZSCAN5A, JUNB, SNORA73A, TAB2-AS1, TRIM7, LINC01962, ESYT2, CCNA2, SNHG3, RCC1, TENT5C, MIR5692C1, ZNF551, ZNF182, RNU6-927P, ZNF30, ZNF30-AS1, LINC01556,
SPACA5, PRDX2, USP6, ZNF32, TMEM18, CCDC85B, ZNF468, ZNF134, ZNF404, RAB21, H4C8, SEPTIN5, VTRNA1-1, SCAMP5, ZNF121, ZNF229, LPAR5, ZNF621, ZNF606, RPP25, TRAF4, IGLV8-61, ZNF732, SNORA11C, ZNF487,
TRIM27, FIBP, RNU4-36P, MIR5684, ZNF585B, TMEM14B, MIR3683, ZNF607, RNA5SP203, ZNF383, RFX1, TLCD1, ZNF565, MIR1275, MAPK9, RNVU1-6, ZNF189, RNU6-714P, NEK8, MRPL50, LINC01719, MIR3620, SNAP47, CAV3, RN7SL828P,
MIR612, NUFIP2, ZNF792, RPL8, PHLPP1, ZNF66, RNASEH2A, SIRT2, ZNF623, NFKBIB, GYPC, IBA57-DT, MIR6850, ZNF567-DT, ZNF567, ZNF22-AS1, IBA57, ZNF17, C1orf116, CEBPE, COX5A, ZNF799, ZNF22, ABT1, RLN3,
RN7SL521P, ZNF425, MRPL40, ZNF398, RNU7-121P, SLC24A2, NAT1, ZNF595, TNFRSF10B, SNORD4B, F11R, NXPE4, PPP2R1A, CCER2, LINC02136, SNORD42A, ZNF320, UXS1, PFKFB2, RNA5SP80, ATP13A1, RNU6-930P, SNORD4A, FANCF, GAS2,
NPRL3, WNT7A, RNU6-60P, ZNF888, SCARB1, ZNF248, CDK6, ANHX, ADGRE3, ZNF317, TRIM41, MIR4638, ZNF333, ZNF736, ZNF34, HEMGN, NR2E3, KIAA2013, TBC1D26, IL27RA, SNORD42B, ZNF765, SERP2, NEAT1, GJC2,
CTRB2, TUSC8, ZNF676, RPL23A, ZSCAN4, ZNF37A, RNU11, MAP1LC3B, METTL26, MCRIP2, ZNF846, ALOXE3, IER5L, CTSW, RN7SL395P, RNU6-1184P, ZNF286A, ADARB1, PRKAB1, MIR23C, JMJD4, ZNF232, MRPS24, TSPOAP1, RAB34,
ACHE, ZNF816-ZNF321P, VPS9D1, ZNF276, RNU7-11P, ZNF816, MAP3K1, OIP5, NUSAP1, ACTR3C, PCDHA3, ABCB10, LRRC61, GADD45A, C21orf58, PCNT, BCR, ACP5, MIR142, SNORA17A, SNHG7, HCG14, EPB41, ZNF484, ZNF256,
SNORA64, SNORA10, NDUFB10, RPS2, LINC01022, MIR5707, ZNF33B, RNU6-1170P, SNHG9, IER2, STX10, ZNF624, ZNF696, CCDC78, HAGHL, LINC02554, SNORA78, LINC02870, RNU6-560P, ASF1B, ZNF534, ZNF175, ZNF213-AS1, SMCO1, ZNF808,
RNU6-717P, ZNF263, RN7SKP79, ING4, TSPOAP1-AS1, LINC00921, BORCS6, GUCA1B, H2AX, RNA5SP387, PPP1R15A, ZFP90, PPIE, PAGE4, ANTKMT, HES7, RNU7-26P, SNORD3J, NFE2, COPZ1, RPL3L, RNF151, UCP3, PTPRN2, HPCAL4,
RNU1-27P, ZBED10P, ZNF286B, RNU1-28P, RNU1-2, HBZ, RMND5B, JSRP1, OAZ1, SDE2, ZMAT2, H2BC17, GALNTL5, HJV, TAF12-DT, RPS15A, BTG2-DT, BTG2, H2AC17, TAF12, H3C12, KNCN, REXO1, LMF1-AS1, ARL6IP1,
DDX24, IFI27L1, HBM, ODAD1, ZNF100, ILF2, SNAPIN, ARL2BP, ZNF726, EMP3, TAB2, TNFAIP8, HMBS, C1orf35, SPATA46, UFSP1, TMEM107, SNORD118, RINL, MIR4736, PGBD2, RNA5SP78, WFIKKN1, MIR5189, LINC00533,
TMEM154, TRPC7-AS1, RN7SL471P, PLEKHA4, TRMT112, PRDX5, FBXO31, RNASE11, MIR6855, RNF168, ACTL9, C11orf68, FOXO3, ZNF146, ZNF154, DRAP1, ZNF141, GFUS, ZNF83, NDST1-AS1, NDST1, BBC3, MIR3190, VPS9D1-AS1, CMPK2,
RNU6-400P, AQP1, ZNF860, RSAD2, ALAS2, LINC00870, METRN, ZNF211, ZSCAN1, ZNF879, SYF2, GUK1, BLOC1S4, TBL3, THAP7-AS1, EFEMP2, ZNF684, MIR619, TBL2, RN7SL549P, LZTR1, ABO, ZIM3, ELMO2, THAP7,
CBY3, ZNF778, RNU1-52P, RNU1-108P, ELK3, ORAI2, CANX, ZNF786, VN1R4, RNVU1-34, VAMP2, PER1, MIR6883, C2CD2L, RARRES2, MINCR, SLC4A1, RN7SL330P, ZNF213, RELN, MRFAP1L1, MKNK1-AS1, LINC02074, LCP2, PROCA1,
BCL2L2, FASN, RNU6-795P, RSPRY1, PSME3IP1, SSH1, ZNF251, EAPP, NSD2, HOMEZ, ERVH-1, RPN2, MROH8, FAM53B-AS1, N4BP3, RN7SL7P, PLOD1, SLC25A48, RNA5SP324, WDR90, PYCR3, RNU6-487P, C1orf226, MBD3L4, DAO,
BAAT, ZNF735, CDC37, PDE4A, VN1R1, TNIK, NAT8B, VMP1, DIPK1B, NOP14-AS1, MIRLET7D, SLC75A1, PEAK3, TFRC, HNRNPM, IRF4, RN7SL507P, OR2B2, AURKB, ZNF692, CCDC88B, NPR1, SLC2A1, SLC2A1-DT, UNC13B,
PTRH2, NAPRT, MROH6, MAGI3, YDJC, CCDC116, SDF2L1, MIR301B, MIR130B, ESRRA, RNU6ATAC27P, SLC25A2, TIGD5, H2BC13, ZNF107, MRPL55, H2AC13, ZNF620, LETM1, LINC01623, RHOF, NOP14, ZNF202, HARS1, TRIM67,
MIR7155, PPP1R3E, GRK4, RNU6-436P, ALDOB, MIR6124, ZNF415, SYDE2, PLLP, NBPF1, MS4A5, ZNF681, LINC01089, OR7G3, ENAM, TPM4, HIRA, SETD1B, HCG15, ZSCAN22, GLT8D1, EEF1D, ZNF667, PRMT5, RBM23,
PRMT5-AS1, CXXC5-AS1, CXXC5, HARS2, NARF-AS1, NARF-IT1, ZNF667-AS1, H3C10, CATSPERZ, HNRNPF, CIAO3, ZC3HAV1, DPAGT1, RNU1-3, SLC1A3, LYL1, RNU6-1205P, CFAP276, ELAPOR1, C22orf39, RNA5SP399, MIRLET7F1, LINC01855, RNA5SP101, CCDC32,
RPUSD2, RTP3, ZNF486, KNL1, KIAA1614, RNA5SP249, SCARNA2, TSPAN1, C1D, LCN10, MIRLET7A1, SPCS1, RNU6-950P, P2RX6, MEFV, ANP32B, GUCY2EP, ZFPM1, LTBP3, MIR4321, TRMT1, NACC1, PRRT1, PPT2, PPT2-EGFL8,
EGFL8, TRMO, CYLC2, GNB1L, RNU6-1229P, RTL10, MARCHF2, PTBP3, SSUH2, PCIF1, TPRXL, MSRB1, FBXL16, ZNF335, HDAC1, ZNF41, SPATA2L, G6PC2, BTN1A1, ZNF772, STT3B, STOML3, RNA5SP184, RNU6-299P, LINC01353,
TM9SF3, HBA2, HBA1, HBQ1, MRPS10, OR51B4, SIGLEC6, BCL2L2-PABPN1, SPC25, AMH, NDST2, ZSWIM8-AS1, CHCHD1, ZSWIM8, LINC00540, RNA5SP75, LRRN2, RNU6-1138P, LINC00559, FKBPL, RN7SL823P, RN7SL835P, SMIM14, P4HA2, DMTF1,
MIR1202, LINC00324, REEP2, GMEB1, TYMS, HNRNPA1, POFUT4, CBX5, SNORD96A, TYMSOS, NXF3, LINC01560, MIR6721, NARF, UBAC1, NOM1, S1PR5, KEAP1, URGCP-MRPS24, ZNF322, SLC22A4, RNU6-432P, CCDC9, ATG4D, SERPINB6,
KLF16, F2RL3, NALF1, CTNNA3, RN7SL705P, TNFSF14, DUS1L, BRINP3, BRINP3-DT, KCNK4, MIR6722, H2AC14, ACIN1, ATP8A2, APEX2, GLB1, TMPPE, ABHD11, RN7SL265P, STX1A, BICDL3P, MRPS12, SRRT, H2BC14, KRABD5,
ZNF90, SNORD95, ATF6B, PRKACA, ZNF24, LCK, OAZ2, RNU4-21P, SARS2, C14orf119, NOXO1, GFER, TMEM41A, LINC00293, RNU6-656P, GRB7, OR7D2, RNU7-18P, CHMP7, R3HCC1, LINC01738, TOP3B, PPM1F, MARCKSL1, TULP2,
PPIL2, REPIN1, THNSL2, PCDHA4, ZNF773, ZNF525, LCN6, YOD1, IL36R, TGM2, TPRKB, RNU6-440P, ABCC4, SUPT3H, PSMC4, MTM1, TEX14, FAM167B, ZNF267, PFKFB1, GTPBP10, ZNF749, LINGO3, LBR, RAD51C,
TET2, MIR6728, SPTAN1, RNU7-21P, CTSE, RHEX, MIR6806, NUCB1, TRIM16, OR2Z1, ZNRD2-DT, ZNRD2, OR6S1, VPS11, TAF4, RN7SL130P, SUPT4H1, MS4A1, BAD, GPR137, ZNF239, KCNH2, NOS3, TRHDE-AS1, ZNF682,
MYO16, NAF1, PIK3R3, DYNLT2, PHF10, ERMARD, AURKA, CSTF1, CASS4, C6orf120, FAM89B, MIR8083, ZNF439, OBSCN, WDR27, ZNF429, RPS15, PDIA4, TRAPPC14, DPY19L4, KCNQ1OT1, DENR, MRPL57, NEDD1, EPB42,
CNBD2, SPAG4, TCP11L2, NOL7, CYREN, CYB561D1, ELP2, EMC1, CENPU, UBXN2A, C5orf63, SMIM8, SNORD55, MRTO4, ARFRP1, SEC13, H1-10, LINC00620, KLHDC8B, SKA3, STK26, EIF2D, CDH10, NPHP4, MAT2A,
TMEM127, ZC3H6, NDUFV1, DTWD2, ZNF664, SACM1L, DEPP1, TRIM6-TRIM34, RHBDD1, SLC25A13, MARCHF7, ACYP1, RPS6KB2, SLC39A6, S100Z, DDX55, MYLIP, PSMG3-AS1, DDB1, RIPOR3, MIR1205, RBM6, FITM2, SNRNP70, PIGW,
TOB2, IER5, ZNF74, COL2A1, LINC01311, CRKL, SLC33A2, IPO13, POLR3E, ESYT1, TMEM179B, UBALD1, MICU2, CILK1, MRPL20, LIMD1-AS1, CENPS, MDH2, DISP3, FBN2, RNF32, FBXO4, FKBP8, RAB11FIP1, PAXBP1,
MIR3178, STEAP3, MND1, EMD, DDX54, TMEM87B, UCKL1, CEP55, GADD45GIP1, CC2D1B, MAML3, ANKRD13D, MIR4651, SARAF, MIR648, SPTB, HNRNPU, E2F3, STYXL1, NUDCD3, CIAO1, SYNRG, CENPS-CORT, MRPL12, EEF2,
ATAD2B, IQCH-AS1, GSPT1, ARIH2, ARHGDIA, ZNF497, NDUFV1-DT, RBM14-RBM4, EME2, TIGD2, HACE1, SESN2, RITA1, RPS20, IER3, SNHG26, NOL8, ERO1B, ANPEP, CERNA3, CDKN2AIP, RNF32-DT, ZC3H10, PPP6R1, NUDT3,
KLF6, YTHDF1, RNVU1-21, ASIC4, FGFRL1, RBM14, MTFMT, MRPS34, ACTR5, CA8, BLTP3A, GLI4, FAM133B, TP53BP2, CLSPN, LRP3, AHCTF1, CAPRIN2, DUSP1, MKRN2, MAN2A2, UBE2D4, RPLP0, RNU5F-1, POLG,
TMPO, TRMT2A, SIX5, SLC66A1, RNU4-2, NDUFS7, FAM13A, ASB6, NF2, URGCP, CRPPA, PUSL1, ZNF839, MIR135B, LUC7L2, ODC1, DNAJB2, MIR3162, LUC7L3, B4GAT1, PXN-AS1, TMEM225B, ARID1A, MRS2, DUSP28,
UBASH3A, RNU12, ARIH2OS, BCAR3, CENPP, ABCA3, ZYG11A, UAP1, EPCIP-AS1, LSR, PPIA, HERC1, DIP2A, CCDC112, RPLP1, PPIL1, CEMP1, RHEB, ISG15, RBM33, NECAP2, MTHFD2, RNU2-63P, CAHM, LINC02026,
PAXIP1-DT, FASTK, SREBF1, SNORD54, QKI, RNU5B-1, AKR7A2, MRGPRE, TMEM14C, RILP, E2F6, ANO8, FUS, CARHSP1, ADNP, HES4, SOCS2-AS1, TIMM13, AKAP17A, LINC01331, CLP1, C15orf61, RPS8, GTPBP3, SAP130,
ZGPAT, GLUL, CPQ, TMPO-AS1, MYNN, HDAC6, CLDN12, RN7SKP192, MORC3, POLDIP3, SNORA75B, NFE4, SEPHS2, SNORD46, SNORD13P1, HMX3, NDC1, FMC1-LUC7L2, TRIM6, MIR4441, RNU7-1, DPP9, SNORD2, RANBP9, MIR760,
C11orf21, KLHL22, H4C13, CREBL2, ABL1, AP3D1, ACAP3, LINC00944, CA1, STARD13-AS, EIF4G2, MED15, RNU5B-2P, TTI2, HMGN2, MCM4, PRKDC, DDX1, ADNP-AS1, RNA5SP473, ADPGK-AS1, USP3, LINC02112, FGF7, WWC2-AS1,
PAXIP1, CMAS, RNY3P11, UHMK1, PSMG3, EHBP1L1, LYZL6, PPEF1, SLC30A1, SUV39H1, SNORD13, ZNF143, ZNF480, DNAAF5, EIF4A2, CXCL14, SRSF10, REPS1, LINC00618, CCDC92, H1-10-AS1, MIR17HG, RHOBTB3, KLC2, NR2C2AP,
ZNF707, USP9X, KCNAB2, NCOA7, TRIM38, PLEKHA8, SPECC1, GNB1, BLVRB, RNU6-1176P, DOT1L, RNU6-956P, RNU6-633P, RERE, ASXL1, MAS1L, MOB1B, POLM, TTLL5, RANBP1, DMRT1, ALDOA, MIR548O, LMNB1, RNU6-761P,
H2BC10, POM121L2, FMC1, SNHG12, SNORA44, PHETA2, HHAT, COL18A1-AS2, COL18A1, MIR1244-1, VKORC1, LMNB1-DT, MGRN1, LIM2, PRDX1, RFLNA, TSPAN17, HPX, EPC2, PPP1R42, GADL1, IER3-AS1, RN7SL657P, TUBA4A, SOCS2,
SPTBN4, MIR17, TLCD4, GSS, YPEL4, PGLS, C12orf57, SIGLEC12, MIR18A, FLOT1, PDRG1, RNU6-1211P, SCARNA21B, UBE2F, RNU4-1, RN7SKP162, MYO1C, NME3, SLC45A3, DAP, AIFM3, FKBP14, MTRNR2L1
